# linc1317

Organism: Mus musculus
Source: miEAA, NPInter mature

microRNAs (229):
mmu-miR-15a-5p, mmu-miR-127-3p, mmu-miR-376c-3p, mmu-miR-185-5p, mmu-miR-6240, mmu-miR-339-5p, mmu-miR-30e-5p, mmu-miR-151-3p, mmu-miR-195a-5p, mmu-miR-29b-3p, mmu-miR-384-3p, mmu-miR-6367, mmu-miR-1961, mmu-miR-1193-3p, mmu-miR-876-5p, mmu-miR-190b-5p, mmu-miR-326-3p, mmu-miR-3085-3p, mmu-miR-1197-3p, mmu-miR-33-5p, mmu-miR-7670-3p, mmu-miR-183-5p, mmu-miR-146a-5p, mmu-miR-301b-3p, mmu-miR-28a-5p,
mmu-miR-543-3p, mmu-miR-409-3p, mmu-miR-377-3p, mmu-miR-6339, mmu-miR-15b-5p, mmu-miR-433-3p, mmu-miR-135a-5p, mmu-miR-6395, mmu-miR-106a-5p, mmu-miR-139-5p, mmu-miR-181d-5p, mmu-miR-31-5p, mmu-miR-369-3p, mmu-miR-329-3p, mmu-miR-452-3p, mmu-miR-320-3p, mmu-miR-211-5p, mmu-miR-489-3p, mmu-miR-499-5p, mmu-miR-346-5p, mmu-miR-138-5p, mmu-miR-10a-5p, mmu-miR-1907, mmu-miR-6410, mmu-miR-6383,
mmu-miR-448-3p, mmu-miR-20b-5p, mmu-miR-503-5p, mmu-miR-181b-5p, mmu-miR-7239-3p, mmu-miR-6369, mmu-miR-16-5p, mmu-miR-299b-3p, mmu-miR-6419, mmu-miR-490-3p, mmu-miR-758-3p, mmu-miR-370-3p, mmu-miR-882, mmu-miR-6370, mmu-miR-204-5p, mmu-miR-721, mmu-miR-362-5p, mmu-miR-20a-5p, mmu-miR-532-5p, mmu-miR-17-5p, mmu-miR-670-3p, mmu-miR-96-5p, mmu-miR-193a-3p, mmu-miR-6341, mmu-miR-590-5p,
mmu-miR-200c-3p, mmu-miR-7061-3p, mmu-miR-191-5p, mmu-miR-449c-5p, mmu-miR-107-3p, mmu-miR-7220-3p, mmu-miR-196b-5p, mmu-miR-186-5p, mmu-miR-30c-5p, mmu-miR-301a-3p, mmu-miR-324-5p, mmu-miR-143-3p, mmu-miR-133b-3p, mmu-miR-340-5p, mmu-miR-153-3p, mmu-miR-708-5p, mmu-miR-3064-5p, mmu-miR-136-5p, mmu-miR-544-5p, mmu-miR-18b-5p, mmu-miR-302b-3p, mmu-miR-331-3p, mmu-miR-19a-3p, mmu-miR-328-3p, mmu-miR-1a-3p,
mmu-miR-144-3p, mmu-miR-5124b, mmu-miR-154-5p, mmu-miR-133c, mmu-miR-196a-5p, mmu-miR-299a-5p, mmu-miR-874-3p, mmu-miR-184-3p, mmu-miR-98-5p, mmu-miR-6389, mmu-miR-376b-3p, mmu-miR-5129-3p, mmu-miR-188-5p, mmu-miR-665-3p, mmu-miR-7b-5p, mmu-miR-323-3p, mmu-miR-149-5p, mmu-miR-291a-3p, mmu-miR-181c-5p, mmu-miR-449a-5p, mmu-miR-542-3p, mmu-miR-199b-5p, mmu-miR-342-3p, mmu-miR-431-5p, mmu-miR-500-3p,
mmu-miR-493-3p, mmu-miR-6349, mmu-miR-495-3p, mmu-miR-1249-3p, mmu-miR-146b-5p, mmu-miR-7a-5p, mmu-miR-206-3p, mmu-miR-296-5p, mmu-miR-410-3p, mmu-miR-325-3p, mmu-miR-142a-3p, mmu-miR-582-5p, mmu-miR-30b-5p, mmu-miR-99b-5p, mmu-miR-802-5p, mmu-miR-194-5p, mmu-miR-6394, mmu-miR-551b-3p, mmu-miR-6386, mmu-miR-199a-5p, mmu-miR-449b, mmu-miR-539-3p, mmu-miR-1928, mmu-miR-137-3p, mmu-miR-141-3p,
mmu-miR-6342, mmu-miR-134-5p, mmu-miR-103-3p, mmu-miR-135b-5p, mmu-miR-351-5p, mmu-miR-411-3p, mmu-miR-1251-5p, mmu-miR-216a-5p, mmu-miR-302d-3p, mmu-miR-128-3p, mmu-miR-425-5p, mmu-miR-335-5p, mmu-miR-218-5p, mmu-miR-423-3p, mmu-miR-200a-3p, mmu-miR-294-3p, mmu-miR-6353, mmu-miR-19b-3p, mmu-miR-491-5p, mmu-miR-682, mmu-miR-382-5p, mmu-miR-190a-5p, mmu-miR-5127, mmu-miR-361-5p, mmu-miR-292a-5p,
mmu-miR-668-3p, mmu-miR-182-5p, mmu-miR-216b-5p, mmu-miR-219a-5p, mmu-miR-344e-3p, mmu-miR-7229-5p, mmu-miR-7003-5p, mmu-miR-429-3p, mmu-miR-6540-5p, mmu-miR-486a-5p, mmu-miR-6382, mmu-miR-497a-5p, mmu-miR-365-3p, mmu-miR-106b-5p, mmu-miR-18a-5p, mmu-miR-293-5p, mmu-miR-322-5p, mmu-miR-193b-3p, mmu-miR-10b-5p, mmu-miR-29c-3p, mmu-miR-381-3p, mmu-miR-295-3p, mmu-miR-210-3p, mmu-miR-1962, mmu-miR-6921-5p,
mmu-miR-6413, mmu-miR-6361, mmu-miR-378a-3p, mmu-miR-1224-5p, mmu-miR-6539, mmu-miR-5624-3p, mmu-miR-877-5p, mmu-miR-344d-3p, mmu-miR-24-3p, mmu-miR-330-5p, mmu-miR-3473a, mmu-miR-217-5p, mmu-miR-93-5p, mmu-miR-485-5p, mmu-miR-488-3p, mmu-miR-205-5p, mmu-miR-1192, mmu-miR-501-3p, mmu-miR-181a-5p, mmu-miR-99a-5p, mmu-miR-22-3p, mmu-miR-338-3p, mmu-miR-129-2-3p, mmu-miR-379-5p, mmu-miR-290a-5p,
mmu-miR-6901-5p, mmu-miR-208a-3p, mmu-miR-147-3p, mmu-miR-130b-3p
